regulation of mRNA export from nucleus
Bos taurus, Gene Ontology annotations

Any process that modulates the frequency, rate or extent of the directed movement of mRNA from the nucleus to the cytoplasm.

Identifier: GO:0010793
Parent terms: is a regulation of RNA export from nucleus; is a regulation of ribonucleoprotein complex localization
Regulates: regulates mRNA export from nucleus
Aspect: biological process
Evidence codes: IEA electronic annotation; ISS sequence or structural similarity

Genes annotated directly (1):
- ALKBH5 (alkB homolog 5, RNA demethylase): acts upstream of or within, ISS

Genes annotated directly: involved in, IEA (4):
- AKAP8L (A-kinase anchoring protein 8 like)
- NSUN2 (NOP2/Sun RNA methyltransferase 2)
- SETD2 (SET domain containing 2, histone lysine methyltransferase)
- WNK1 (WNK lysine deficient protein kinase 1)
